15467746-Table3
Homo sapiens, Harmonizome dataset GeneSigDB Published Gene Signatures

Study: PMID:15467746
Link: http://genesigdb.org/genesigdb/signaturedetail.jsp?signatureId=15467746-Table3
Set type: PubMedID
Association: gene-PubMedID associations by PubMedID of publication reporting gene signature
Measurement: association by data aggregation

Genes (24):
CDK2, E2F3, MTA1, EIF4A2, RAB1A, LAMTOR5, ITGB2, TAF6, PTK7, MAPK9, DMTF1, MKNK1, E2F5, CREBL2, RHEB, CDH11, RAB2A, ID1, ZNF175, ITGAE, PDAP1, AXL, EP300, ZFP36L2
